GO term: peptide-O-fucosyltransferase activity
Species: Mus musculus
Database: Gene Ontology annotations
Description: Catalysis of the transfer of an alpha-L-fucosyl residue from GDP-beta-L-fucose to the serine hydroxy group of a protein acceptor.
Identifier: GO:0046922
Parent terms: is a fucosyltransferase activity; is a catalytic activity, acting on a protein
Aspect: molecular function
Evidence codes: IBA biological aspect of ancestor; IDA direct assay; IEA electronic annotation; ISO sequence orthology; ISS sequence or structural similarity

Genes annotated directly (4):
- Pofut1 (protein O-fucosyltransferase 1): enables, IEA; ISS; IBA; ISO; 1 more
- Pofut2 (protein O-fucosyltransferase 2): enables, IDA (part of protein O-linked glycosylation via fucose; occurs in endoplasmic reticulum membrane) PMID:20637190; IDA (part of protein O-linked glycosylation via fucose) PMID:33909046; IEA; ISS; 2 more
- Pofut3 (protein O-fucosyltransferase 3): enables, IEA; ISS; ISO
- Pofut4 (protein O-fucosyltransferase 4): enables, IEA; ISS; ISO
